Organism: Homo sapiens
Source: Enrichr library HuBMAP ASCTplusB augmented 2022
Set type: marker genes of a cell type
Resource: https://hubmapconsortium.github.io/ccf-asct-reporter/

Genes (101):
- PRR18 (proline rich 18)
- STAB2 (stabilin 2)
- RASIP1 (Ras interacting protein 1)
- HSPA6 (heat shock protein family A (Hsp70) member 6)
- KLRC4-KLRK1 (KLRC4-KLRK1 readthrough)
- FBXO39 (F-box protein 39)
- TLDC2 (TBC/LysM-associated domain containing 2)
- ITGB7 (integrin subunit beta 7)
- FIBIN (fin bud initiation factor homolog)
- COX7A1 (cytochrome c oxidase subunit 7A1)
- C1QTNF5 (C1q and TNF related 5)
- HSPA7 (heat shock protein family A (Hsp70) member 7 (pseudogene))
- CH25H (cholesterol 25-hydroxylase)
- TRIM9 (tripartite motif containing 9)
- GUCA1B (guanylate cyclase activator 1B)
- PLIN4 (perilipin 4)
- F13A1 (coagulation factor XIII A chain)
- TMEM196 (transmembrane protein 196)
- KLHDC7B (kelch domain containing 7B)
- CRIP1 (cysteine rich protein 1)
- LCNL1 (lipocalin like 1)
- PON3 (paraoxonase 3)
- VIP (vasoactive intestinal peptide)
- CKB (creatine kinase B)
- ACRBP (acrosin binding protein)
- TBX21 (T-box transcription factor 21)
- HSPB7 (heat shock protein family B (small) member 7)
- CETP (cholesteryl ester transfer protein)
- JCHAIN (joining chain of multimeric IgA and IgM)
- IGHG2 (immunoglobulin heavy constant gamma 2 (G2m marker))
- IGHGP (immunoglobulin heavy constant gamma P (non-functional))
- ZNF521 (zinc finger protein 521)
- AOC3 (amine oxidase copper containing 3)
- LCP1 (lymphocyte cytosolic protein 1)
- LMO2 (LIM domain only 2)
- C11orf21 (chromosome 11 open reading frame 21)
- KLF4 (KLF transcription factor 4)
- FES (FES proto-oncogene, tyrosine kinase)
- RP3-423B22.5
- CA3 (carbonic anhydrase 3)
- SOX8 (SRY-box transcription factor 8)
- IGHA1 (immunoglobulin heavy constant alpha 1)
- ACTN2 (actinin alpha 2)
- SELL (selectin L)
- IFITM1 (interferon induced transmembrane protein 1)
- MDFI (MyoD family inhibitor)
- KCNJ4 (potassium inwardly rectifying channel subfamily J member 4)
- HCK (HCK proto-oncogene, Src family tyrosine kinase)
- HOXA9 (homeobox A9)
- ADCY8 (adenylate cyclase 8)
- IDO1 (indoleamine 2,3-dioxygenase 1)
- CDO1 (cysteine dioxygenase type 1)
- CYP4F35P (cytochrome P450 family 4 subfamily F member 35, pseudogene)
- TAMALIN (trafficking regulator and scaffold protein tamalin)
- IGLV2-14 (immunoglobulin lambda variable 2-14)
- IGHG3 (immunoglobulin heavy constant gamma 3 (G3m marker))
- BCL6B (BCL6B transcription repressor)
- LPL (lipoprotein lipase)
- BTBD16 (BTB domain containing 16)
- IGHG1 (immunoglobulin heavy constant gamma 1 (G1m marker))
- MT1M (metallothionein 1M)
- SH3GL2 (SH3 domain containing GRB2 like 2, endophilin A1)
- P2RX2 (purinergic receptor P2X 2)
- RPL23AP1 (ribosomal protein L23a pseudogene 1)
- IGFBP1 (insulin like growth factor binding protein 1)
- PHF24 (PHD finger protein 24)
- RFPL3S (RFPL3 antisense)
- KLRC2 (killer cell lectin like receptor C2)
- LAPTM5 (lysosomal protein transmembrane 5)
- CTD-2331H12.5
- LLNLR-285B5.1
- PCDH12 (protocadherin 12)
- FAM162B (family with sequence similarity 162 member B)
- CALHM6 (calcium homeostasis modulator family member 6)
- LGALS9 (galectin 9)
- C4A (complement C4A (Chido/Rodgers blood group))
- NGEF (neuronal guanine nucleotide exchange factor)
- CMKLR1 (chemerin chemokine-like receptor 1)
- TSPAN32 (tetraspanin 32)
- PLIN1 (perilipin 1)
- NRROS (negative regulator of reactive oxygen species)
- HENMT1 (HEN methyltransferase 1)
- HLA-DOB (major histocompatibility complex, class II, DO beta)
- IFI44L (interferon induced protein 44 like)
- TSPAN11 (tetraspanin 11)
- IGLV1-51 (immunoglobulin lambda variable 1-51)
- RUBCNL (rubicon like autophagy enhancer)
- CMPK2 (cytidine/uridine monophosphate kinase 2)
- RSAD2 (radical S-adenosyl methionine domain containing 2)
- TRAC (T cell receptor alpha constant)
- PLAAT5 (phospholipase A and acyltransferase 5)
- ISLR (immunoglobulin superfamily containing leucine rich repeat)
- ADGRG3 (adhesion G protein-coupled receptor G3)
- RASGRP2 (RAS guanyl releasing protein 2)
- PTGDS (prostaglandin D2 synthase)
- ASB2 (ankyrin repeat and SOCS box containing 2)
- ZNF300P1 (zinc finger protein 300 pseudogene 1)
- RP11-141C7.2
- SLC16A14 (solute carrier family 16 member 14)
- IGKV1D-17 (immunoglobulin kappa variable 1D-17)
- IGHA2 (immunoglobulin heavy constant alpha 2 (A2m marker))

Gene list: Plasma cell - Fallopian Tube
